Disease: Diaphragmatic hernia-short bowel-asplenia syndrome
Species: Homo sapiens
Database: Orphanet rare diseases and associated genes
Description: A rare genetic multiple congenital anomalies/dysmorphic syndrome characterized by congenital diaphragmatic hernia, short bowel, and asplenia. Dysmorphic facial features include long forehead, hypertelorism, upturned nares, and small mandible. Atresia of the duodenum has also been reported.
Identifier: ORPHA:527468
Parent terms: is a Syndromic intestinal malformation; is a Syndromic visceral malformation of the liver, biliary tract, pancreas or spleen; is a Syndromic diaphragmatic or abdominal wall malformation; is a Lethal multiple congenital anomalies/dysmorphic syndrome; is a Genetic lethal multiple congenital anomalies/dysmorphic syndrome; is a Syndromic diaphragmatic or thoracic malformation

Associated genes (1):
- HLX (H2.0 like homeobox): disease-causing germline mutation(s), PMID:28898547
